ATP6V1B2
Homo sapiens, miEAA, miRTarBase mature

microRNAs (37):
hsa-miR-4311, hsa-miR-19b-3p, hsa-miR-186-5p, hsa-miR-583, hsa-miR-548aj-5p, hsa-miR-125a-3p, hsa-miR-1276, hsa-miR-130a-3p, hsa-miR-1468-3p, hsa-miR-548g-5p, hsa-miR-320a-3p, hsa-miR-323b-3p, hsa-miR-3133, hsa-let-7a-5p, hsa-miR-301b-3p, hsa-miR-16-5p, hsa-miR-544a, hsa-miR-6082, hsa-miR-4693-3p, hsa-miR-877-3p, hsa-miR-454-3p, hsa-miR-130b-3p, hsa-miR-30a-5p, hsa-miR-3666, hsa-miR-570-3p,
hsa-miR-4295, hsa-miR-4744, hsa-miR-503-5p, hsa-miR-1-3p, hsa-miR-548f-5p, hsa-miR-196a-5p, hsa-miR-301a-3p, hsa-miR-548x-5p, hsa-miR-548aw, hsa-miR-19a-3p, hsa-miR-4523, hsa-miR-4764-3p
